GO term: vitamin A import into cell
Species: Canis lupus familiaris
Database: Gene Ontology annotations
Description: The directed movement of vitamin A from outside of a cell, across the plasma membrane and into the cytosol. Vitamin A is any of several retinoid derivatives of beta-carotene, primarily retinol, retinal, or retinoic acid.
Identifier: GO:0071939
Synonyms: vitamin A uptake
Parent terms: is a vitamin transmembrane transport; is a vitamin A transport; is a import into cell; is a lipid import into cell
Aspect: biological process
Evidence codes: IBA biological aspect of ancestor; IEA electronic annotation

Genes annotated directly (2):
- LOC102151424: involved in, IBA; IEA
- STRA6 (signaling receptor and transporter of retinol STRA6): involved in, IEA
